Relations of Homo sapiens SMPDL3A in curated interaction databases, through Pathway Commons

SMPDL3A interacts with ADAMTSL4 (BioGRID) [PMID 25416956]; APOA1 (IntAct/BioGRID) [PMID 15174051]; HNF1A (IntAct) [PMID 20195357]; IGF2R (BioGRID) [PMID 33961781]; MEOX2 (BioGRID) [PMID 32296183]; RHOU (BioGRID) [PMID 26598620].